microRNA set: FANCF
Species: Homo sapiens
Database: miEAA, NPInter mature

microRNAs (11):
- hsa-miR-1279
- hsa-miR-1283
- hsa-miR-140-3p
- hsa-miR-26a-2-3p
- hsa-miR-323b-3p
- hsa-miR-331-3p
- hsa-miR-380-3p
- hsa-miR-4292
- hsa-miR-4310
- hsa-miR-539-5p
- hsa-miR-603
